Organism: Homo sapiens
Source: Harmonizome dataset HuGE Navigator Gene-Phenotype Associations
Set type: phenotype
Association: gene-phenotype associations by automated GWAS curation
Measurement: genetic association by text-mining

Genes (8):
FLG NOD2 TIRAP TLR1 TLR2 TLR4 TLR6 TP53

Set: Skin Diseases, Bacterial
